Organism: Homo sapiens
Source: miEAA, miRPathDB GO Biological process mature

microRNAs (4):
- hsa-miR-4747-3p
- hsa-miR-30c-5p
- hsa-miR-5007-3p
- hsa-miR-30a-5p

microRNA set: histone mRNA catabolic process
